Organism: Mus musculus
Source: Alliance of Genome Resources curated wild-type expression
Aspect: anatomical structure

Genes expressed here (3):
- Clock (clock circadian regulator): (TS21, immunohistochemistry) PMID:35149920
- Dag1 (dystroglycan 1): (TS20, RNA in situ) PMID:8589441
- Tgfbi (transforming growth factor, beta induced): (TS20, RNA in situ) PMID:12963107

Further genes annotated to more specific terms (7):
Atp6v1b1, Pecam1, Akr1c6, Acsm1, Tgfb1i1, Sfi1, Kit

Structure: right lung lobar bronchus
Identifier: EMAPA:17664
Parent terms: is a lobar bronchus; part of right lung
Child terms with annotated genes: right lung lobar bronchus mesenchyme (1); right lung lobar bronchus epithelium (1); right lung lobar bronchus vascular element (1); right lung accessory lobe lobar bronchus (3); right lung caudal lobe lobar bronchus (2); right lung cranial lobe lobar bronchus (1); right lung middle lobe lobar bronchus (1)
